GO term: establishment of sister chromatid cohesion
Species: Drosophila melanogaster
Database: Gene Ontology annotations
Description: The process in which the sister chromatids of a replicated chromosome become associated with each other during S phase.
Identifier: GO:0034085
Parent terms: is a cell cycle process; part of sister chromatid cohesion
Child terms with annotated genes: establishment of mitotic sister chromatid cohesion (5); establishment of meiotic sister chromatid cohesion (6)
Aspect: biological process
Evidence codes: IBA biological aspect of ancestor

Genes annotated directly (1):
- CG11403 (uncharacterized protein): involved in, IBA

Further genes annotated to more specific terms (8):
- c(2)M (crossover suppressor on 2 of Manheim)
- Nipped-B (Nipped-B)
- SA1 (Stromalin 1)
- SMC1 (Structural maintenance of chromosomes 1)
- SMC3 (Structural maintenance of chromosomes 3)
- solo (sisters on the loose)
- sunn (sisters unbound)
- vtd (verthandi)
